Cer(d18:1/18:1(11Z))
Homo sapiens, Harmonizome dataset HMDB Metabolites of Enzymes

Link: http://www.hmdb.ca/metabolites/HMDB11774
Set type: metabolite
Association: protein-metabolite associations by manual literature curation
Measurement: association by literature curation

Genes (64):
ABCA7, ACER1, ACER2, ASAH1, ASAH2, ASAH2B, B3GALT5, B3GNT5, CD1A, CD1B, CD1C, CD1D, CD1E, CERK, CERS1, CERS5, CERT1, CPTP, ENPP7, GALC, GBA1, GBA2, GBGT1, GLTP, GLTPD2,
GM2A, GPAA1, KLRB1, LBP, NPC2, NSMAF, PIGA, PIGB, PIGC, PIGF, PIGG, PIGH, PIGK, PIGL, PIGM, PIGN, PIGO, PIGP, PIGQ, PIGS, PIGT, PIGU, PIGV, PIGW, PIGX,
PIGY, PIGZ, PLEKHA8, PLEKHA8P1, SGMS1, SGMS2, SGPL1, SMPD1, SMPD2, SMPD3, SMPD4, SPHK1, UGCG, UGT8
